Transcription factor: Zbtb37 (zinc finger and BTB domain containing 37)
Species: Mus musculus
Database: DoRothEA, low-confidence levels D and E
Confidence scale: A (highest, curated) to E (lowest, predicted from motifs or co-expression)

Confidence E, positive mode of regulation (383):
Dip2a, Fam111a, Gabpb2, Zfp60, Phip, Fam149b, Casd1, Stx17, Map3k2, Ercc6, Usp49, Zdhhc17, Wdr11, Btbd8, Heatr5b, Nhlrc3, Cltb, Rasa1, Map3k7, Bltp1, Kmt2a, Pex1, Ganc, Lrrc37a, Zfp449,
Fsip2, Bbs2, Ttc14, Nktr, Bptf, Dock1, Zfp318, Fubp1, Tub, Add3, Ino80d, Ubn2, Kctd7, Xaf1, Rufy3, Atxn7l1, Akap9, Kansl1l, Tm7sf3, Spdye4b, Zfp704, Pias2, Sox6, Git2, Mtx3,
Epg5, Chd6, Rfx3, Zfp445, Med12, Anapc4, Epm2aip1, Spdye4a, Bbs1, Ctdspl2, Stox2, Kif3a, Ralgps1, Mab21l3, Cep295, Helz, U2surp, Fam228b, Skp2, Asxl3, Bbs9, Zfp457, Lrig2, Rnf213, Orc4,
Fbxl20, Trp53inp1, Nlrp1b, Hmbox1, Dcaf17, Rnpc3, R3hdm2, Arl10, Ttbk2, Pnisr, Cept1, Napepld, Katnal2, Kmt2c, Ints4, Herc1, Nsd3, Cep97, Dmtf1l, Ddhd1, Pde6c, Acvr2b, Mrps12, Nin, Tmem212,
Ccdc93, Tnrc6a, Zfp182, Zfp420, Rufy2, Eif3k, Lonp2, Pxk, Pkn2, Casp8ap2, Zmat1, Lsm11, Zfp59, Xpo7, Zbtb41, Cfap70, Slc25a5, Pogz, Mon2, Rabgap1l, Dnaaf9, Cdkl5, Atad2b, Arhgef6, Prox2,
Ncoa2, Ccdc39, Otud3, Zfp236, Nr2c2, Mllt10, Lrch3, Cryzl1, Psmb6, Ccdc152, Tex56, Alms1, Tcp11l2, Plekha8, Kiz, Oga, Lyst, Smarcc2, Zfp397, Trmt10b, Ankar, Nlrp1a, Nicn1, Vps13a, Usf3,
Zfp354c, Fan1, Tet1, Ankib1, Brwd3, Cflar, Kif27, Ppip5k2, Ttll3, Tmem147, Arf2, Inpp4a, Usp48, Strada, BC035947, Spg11, Zfp11, Ncbp3, Brwd1, Chic1, Sycp2, Intu, Invs, Klhl28, Pvrig,
Tnrc6b, Zfp607b, Baz2b, Ro60, Vps13c, Wdpcp, Dmxl2, Caprin2, Acvr2a, Setdb2, L3mbtl1, Stx7, Exoc6b, Zfp14, Ctps2, Etfbkmt, Zfp251, Med23, Dpy19l4, Carf, Tet2, Zfyve26, Fsd1l, Polg2, Dmtf1,
Nudt6, Trim66, Snrnp48, Zbtb44, Pus7l, Cep250, Zc3hav1l, Cnep1r1, Trim52, Zbtb25, Snhg4, Prkab2, Kidins220, Abhd18, N4bp2l2, Tsc1, Pla2g4b, Med28, Map3k1, Nbeal1, Zc2hc1a, C2cd5, Ddx17, Avl9, Cbfa2t2,
Zfp626, Tmem161b, Rbm12b1, Vps13b, Armc2, AW554918, Map3k4, Spef2, Uts2b, Usp33, Cep85l, Msh5, Mre11a, Fer, Scai, Poli, Celf1, Gatad1, Dcp2, Cplane1, Foxj3, Rpap2, Ttc17, Zfp78, Rbm41,
Arhgap12, Cfap54, Zfp292, Elk4, Gsap, Ccdc191, Zfp518a, Rabl2, Srrm1, Crbn, Rbm33, Zmym3, Hectd4, Ogt, Fbxo15, Ralgapa1, Zc3h6, Rcor3, Cyb5rl, Exoc1, Rbm12b2, Tmem63a, Zfp974, Nhlrc2, Zfp738,
Capstert, Suds3, Mms22l, Stag3, Ptar1, Slc35e3, Zfp607a, Atxn1, Nfat5, Zdhhc21, Mtmr3, Ccp110, Tab3, Nrip2, Slc25a40, Zfp595, Cntrl, Igip, Synrg, Senp7, Hycc2, Gpatch2l, Ice2, Slf2, Kcnmb3,
Gng5, Aph1c, Atxn3, Ptpn4, Cep290, Apaf1, Slc24a1, Mrtfb, Ophn1, Zc3h12b, Zfp850, Aph1b, Cpeb2, Sp110, Akap11, Birc6, Clasp2, Fbxo3, Atf7ip, Cep44, Phc3, 0610030E20Rik, Qser1, Ubr2, Smg1,
Dop1a, Ago4, Cep57l1, Osgepl1, Shprh, Snx14, Zfp608, Zfp280d, Xpnpep3, Mdm4, Zmym1, Kansl3, Trmt13, Bclaf3, Cbx5, Zfy2, Fbxl4, Brd10, Smad4, Ccdc14, Fign, Lrrk2, Rfx7, Marchf1, Sos1,
Scaf11, Impg1, Eri2, Ubxn7, Alg10, Wdr48, Lnpep, Mipol1, Haus3, Ago3, Myo9a, Bdp1, Zfp953, Zfy1, Spry3, Ubap1l, Pigg, Cyp2r1, Dicer1, Tia1, Klhl3, Tut4, Ezh1, Ikzf2, Arid4a,
Mlh3, Atm, Capn3, Marf1, Cep126, Dennd11, Mbtd1, Cdc42bpa
